Relations of Homo sapiens GLI1 in curated interaction databases, through Pathway Commons

GLI1 interacts with ACTB (BioGRID) [PMID 31462707]; AKT1 (BioGRID) [PMID 23580656]; ALLC (IntAct/BioGRID) [PMID 25609649]; ALYREF (BioGRID) [PMID 25609649, 26603838]; AQP1 (IntAct/BioGRID) [PMID 32296183]; ARPC2 (BioGRID) [PMID 26603838]; BCOR (IntAct) [PMID 25490446]; BMI1 (IntAct) [PMID 34316702]; BTRC (BioGRID) [PMID 25632159, 28562331, 31278361]; BUB3 (BioGRID) [PMID 26603838]; CAPZA2 (BioGRID) [PMID 26603838]; CAPZB (BioGRID) [PMID 26603838]; CATSPER1 (IntAct/BioGRID) [PMID 32296183]; CCT2 (BioGRID) [PMID 31462707]; CDK1 (BioGRID) [PMID 26603838]; CDK4 (IntAct/BioGRID) [PMID 22094256, 26603838]; CEP70 (BioGRID) [PMID 29449694]; CFTR (BioGRID) [PMID 17110338]; CHUK (BioGRID) [PMID 26603838]; CRACD (IntAct/BioGRID) [PMID 25609649]; CRYBA4 (IntAct/BioGRID) [PMID 25910212]; DARS1 (BioGRID) [PMID 31462707]; DDX1 (BioGRID) [PMID 31462707]; DES (IntAct/BioGRID) [PMID 25609649]; DHX15 (BioGRID) [PMID 31462707].
GLI1 interacts with DYRK1A (HPRD) [PMID 12138125]; EEF1D (BioGRID) [PMID 26603838]; EIF3I (BioGRID) [PMID 26603838]; FARSB (IntAct/BioGRID) [PMID 25609649]; FBXL17 (BioGRID) [PMID 27234298]; FEM1B (BioGRID) [PMID 24076122]; FXR1 (IntAct/BioGRID) [PMID 25609649]; FXR2 (BioGRID) [PMID 31462707]; GCC1 (IntAct/BioGRID) [PMID 25416956]; GNA13 (BioGRID) [PMID 26603838]; GNAI1 (BioGRID) [PMID 26603838]; GNB1 (BioGRID) [PMID 26603838]; H1-4 (IntAct) [PMID 25490446]; H4C1 (IntAct) [PMID 25490446]; H4C11 (IntAct) [PMID 25490446]; H4C12 (IntAct) [PMID 25490446]; H4C13 (IntAct) [PMID 25490446]; H4C14 (IntAct) [PMID 25490446]; H4C15 (IntAct) [PMID 25490446]; H4C16 (IntAct) [PMID 25490446]; H4C2 (IntAct) [PMID 25490446]; H4C3 (IntAct) [PMID 25490446]; H4C4 (IntAct) [PMID 25490446]; H4C5 (IntAct) [PMID 25490446]; H4C6 (IntAct) [PMID 25490446].
GLI1 interacts with H4C8 (IntAct) [PMID 25490446]; H4C9 (IntAct) [PMID 25490446]; HDAC1 (BioGRID) [PMID 20081843, 31558698]; HDAC2 (BioGRID) [PMID 20081843]; HDAC6 (BioGRID) [PMID 33895473]; HSP90AA1 (BioGRID) [PMID 31462707]; HSP90AB1 (BioGRID) [PMID 31462707]; HSPA2 (BioGRID) [PMID 31462707]; IFRD1 (BioGRID) [PMID 31462707]; IFT56 (IntAct/BioGRID) [PMID 25609649]; IFT74 (IntAct/BioGRID) [PMID 25609649]; IFT81 (IntAct/BioGRID) [PMID 25609649]; IGF2BP1 (BioGRID) [PMID 17925019]; IKBKB (BioGRID) [PMID 26603838]; IL20 (IntAct) [PMID 33179750]; ILF3 (BioGRID) [PMID 31462707]; IMPDH2 (BioGRID) [PMID 31462707]; IPO7 (BioGRID) [PMID 26085085]; ITCH (IntAct/BioGRID) [PMID 20818436, 31278361]; KAT2B (BioGRID) [PMID 23943798, 24739390, 31278361]; KIF7 (IntAct/BioGRID) [PMID 25609649]; KPNB1 (BioGRID) [PMID 24854174]; KRT79 (BioGRID) [PMID 31462707]; KRT8 (BioGRID) [PMID 31462707]; MAP3K2 (BioGRID) [PMID 29662197].
GLI1 interacts with MAP3K3 (BioGRID) [PMID 29662197]; MARK2 (BioGRID) [PMID 31462707]; MRE11 (IntAct/BioGRID) [PMID 25609649]; NPM1 (BioGRID) [PMID 26603838]; NUFIP2 (BioGRID) [PMID 31462707]; NUMB (BioGRID) [PMID 20818436]; NUP35 (BioGRID) [PMID 32344865]; P4HA1 (IntAct/BioGRID) [PMID 25609649]; PGAM5 (BioGRID) [PMID 26603838]; PHB2 (BioGRID) [PMID 26603838]; PIN1 (IntAct/BioGRID) [PMID 28167297, 32296183]; PLEKHA4 (BioGRID) [PMID 31091453]; PLRG1 (BioGRID) [PMID 31462707]; PPP1CB (BioGRID) [PMID 26603838]; PRKAA1 (BioGRID) [PMID 25017332, 28562331]; PRKAA2 (IntAct/BioGRID) [PMID 25416956]; PRKACA (BioGRID) [PMID 16293631]; PRKCI (IntAct/DIP/BioGRID) [PMID 23446420, 30389910]; PRMT1 (BioGRID) [PMID 26762411]; PRMT5 (BioGRID) [PMID 30675521]; PRPF19 (BioGRID) [PMID 31462707]; PTBP1 (BioGRID) [PMID 31462707]; RACK1 (BioGRID) [PMID 26603838]; RAD50 (IntAct/BioGRID) [PMID 25609649]; RAI1 (IntAct/BioGRID) [PMID 20211142].
GLI1 interacts with RARA (BioGRID) [PMID 26603838]; RPL21 (IntAct/BioGRID) [PMID 25609649]; RPL30 (BioGRID) [PMID 23580656]; RPL6 (BioGRID) [PMID 31462707]; RPS6KB1 (IntAct) [PMID 22439934]; RRAS2 (BioGRID) [PMID 29449694]; RUNX3 (BioGRID) [PMID 31278361]; SAP18 (BioGRID/HPRD) [PMID 11960000]; SERBP1 (BioGRID) [PMID 31462707]; SIN3A (HPRD) [PMID 11960000]; SIRT1 (IntAct) [PMID 25490446]; SMAD2 (BioGRID) [PMID 24739390]; SMAD4 (BioGRID) [PMID 24739390]; SMARCA4 (IntAct/BioGRID) [PMID 25609649]; SMARCC2 (IntAct/BioGRID) [PMID 25609649]; SNX33 (IntAct/BioGRID) [PMID 25609649]; SRPK1 (BioGRID) [PMID 31462707]; STAT3 (BioGRID) [PMID 29449694]; STK36 (IntAct/BioGRID/HPRD) [PMID 10806483, 25241761]; SUFU (IntAct/BioGRID/HPRD) [PMID 10559945, 10564661, 11960000, 12068298, 12426310, 19371734 and 13 more]; TAF9 (BioGRID) [PMID 26282181]; TOP3B (BioGRID) [PMID 35748872]; TP53 (IntAct/BioGRID) [PMID 25609649]; TP53BP2 (BioGRID) [PMID 30389910]; TRIM27 (IntAct/BioGRID) [PMID 25609649].
GLI1 interacts with TRIM32 (BioGRID) [PMID 31527798]; TRIM42 (IntAct/BioGRID) [PMID 25416956]; TUBA1B (BioGRID) [PMID 31462707]; TUBB3 (BioGRID) [PMID 31462707]; UPF3A (BioGRID) [PMID 29449694]; USP21 (BioGRID) [PMID 27621083]; USP37 (BioGRID) [PMID 30482232]; USP48 (BioGRID) [PMID 28623188, 33903120]; USP7 (BioGRID) [PMID 26120032]; VHL (IntAct/BioGRID) [PMID 23395608]; WDR77 (BioGRID) [PMID 30675521]; XBP1 (IntAct/BioGRID) [PMID 20211142]; YAP1 (BioGRID) [PMID 31957872]; YWHAE (IntAct) [PMID 19996099]; ZIC1 (BioGRID/HPRD) [PMID 11238441]; ZIC2 (BioGRID/HPRD) [PMID 11238441]; ZMYM3 (IntAct/BioGRID) [PMID 25609649]; ZNF521 (BioGRID) [PMID 31558698]; ZRANB1 (BioGRID) [PMID 35944360].
GLI1 is in a complex with SUFU (IntAct) [PMID 14681455].